# stress-induced premature senescence

Organism: Homo sapiens
Source: Gene Ontology annotations
Aspect: biological process
Evidence codes: IDA direct assay; IEA electronic annotation; IMP mutant phenotype; TAS traceable author statement

A cellular senescence process associated with the dismantling of a cell as a response to environmental factors such as hydrogen peroxide or X-rays.

Genes annotated directly (4):
- CDKN1A (cyclin dependent kinase inhibitor 1A): involved in, TAS PMID:20160708
- MAPK14 (mitogen-activated protein kinase 14): involved in, IMP PMID:20160708
- MAPKAPK5 (MAPK activated protein kinase 5): involved in, IDA PMID:17254968; IEA
- SIRT1 (sirtuin 1): involved in, IMP PMID:17916362

Further genes annotated to more specific terms (4):
PLA2R1, WNT16, TP53, BMAL1

Identifier: GO:0090400
Synonyms: SIPS
Parent terms: is a cellular senescence
Child terms with annotated genes: oxidative stress-induced premature senescence (4)
